Organism: Homo sapiens
Source: Orphanet rare diseases and associated genes

Associated genes (15):
- ATR (ATR checkpoint kinase): disease-causing germline mutation(s), PMID:12640452
- ATRIP (ATR interacting protein): disease-causing germline mutation(s), PMID:23144622 PMID:20301772
- CENPE (centromere protein E): disease-causing germline mutation(s), PMID:24748105
- CEP152 (centrosomal protein 152): disease-causing germline mutation(s), PMID:21131973
- CEP295 (centrosomal protein 295): disease-causing germline mutation(s), PMID:38154379
- CEP63 (centrosomal protein 63): disease-causing germline mutation(s), PMID:21983783
- CPAP (centrosome assembly and centriole elongation protein): disease-causing germline mutation(s), PMID:20522431
- DNA2 (DNA replication helicase/nuclease 2): disease-causing germline mutation(s), PMID:24389050
- NIN (ninein): disease-causing germline mutation(s), PMID:22933543
- NSMCE2 (NSE2 SUMO ligase component of SMC5/6 complex): disease-causing germline mutation(s), PMID:25105364
- NUP85 (nucleoporin 85): disease-causing germline mutation(s), PMID:34170319
- PCNT (pericentrin): candidate gene tested, (not yet assessed) PMID:19643772
- PLK4 (polo like kinase 4): disease-causing germline mutation(s) (loss of function), PMID:25344692 PMID:25320347
- RBBP8 (RB binding protein 8, endonuclease): disease-causing germline mutation(s), PMID:21998596
- TRAIP (TRAF interacting protein): disease-causing germline mutation(s) (loss of function), PMID:26595769

Disease: Seckel syndrome
A rare microcephalic primordial dwarfism characterized by severe proportionate short stature of prenatal onset, primary microcephaly, distinctive facial features, and mild to severe intellectual disability.
Identifier: ORPHA:808
Parent terms: is a Microcephalic primordial dwarfism; is a Slender bone dysplasia
